Dmc1 (DNA meiotic recombinase 1) (part 2 of 4)
Mus musculus, TFLink, small- and large-scale evidence

Targets, continued:
Ebi3, Ebna1bp2, Ebp, Ebpl, Ecd, Ece1, Ece2, Ech1, Echdc1, Echdc2, Echdc3, Echs1, Eci1, Eci2, Ecm1, Ecpas, Ecscr, Ecsit, Ect2, Eda, Eddm13, Edem1, Edem3, Edf1, Edil3,
Edrf1, Eea1, Eed, Eef1a1, Eef1akmt1, Eef1akmt2, Eef1akmt3, Eef1akmt4, Eef1b2, Eef1e1, Eef1g, Eef2, Eef2k, Eef2kmt, Eeig1, Eeig2, Eepd1, Efcab11, Efcab14, Efcab15, Efcab3, Efcab7, Efcab9, Efcc1, Efemp2,
Efhb, Efhc1, Efhc2, Efhd2, Efl1, Efna3, Efna5, Efnb1, Efnb2, Efnb3, Efr3a, Efr3b, Eftud2, Egf, Egfem1, Egfl7, Egflam, Egfr, Egln2, Egr1, Egr2, Ehbp1, Ehbp1l1, Ehd1, Ehd3,
Ehd4, Ehhadh, Ehmt1, Ehmt2, Ei24, Eid1, Eid2, Eif1, Eif1a, Eif1ad, Eif1ax, Eif1b, Eif2a, Eif2ak1, Eif2ak3, Eif2ak4, Eif2b2, Eif2b3, Eif2b4, Eif2b5, Eif2s1, Eif2s2, Eif2s3x, Eif2s3y, Eif3a,
Eif3b, Eif3c, Eif3e, Eif3f, Eif3g, Eif3h, Eif3i, Eif3j1, Eif3j2, Eif3k, Eif3m, Eif4a1, Eif4a2, Eif4a3, Eif4e, Eif4e2, Eif4e3, Eif4ebp1, Eif4ebp2, Eif4enif1, Eif4g1, Eif4g2, Eif4g3, Eif4h, Eif5,
Eif5a, Eif5a2, Eif5b, Eif6, Eipr1, Elac1, Elac2, Elane, Elapor1, Elapor2, Elavl1, Elavl2, Elavl3, Elavl4, Elf1, Elf2, Elf4, Elf5, Elk1, Elk4, Ell, Ell2, Ell3, Elmo2, Elmod1,
Elmod2, Eloa, Elob, Elobl, Eloc, Elof1, Elovl1, Elovl2, Elovl4, Elovl5, Elovl6, Elovl7, Elp1, Elp2, Elp3, Elp4, Elp5, Emc1, Emc10, Emc2, Emc3, Emc4, Emc6, Emc7, Emc8,
Emc9, Emd, Eme2, Emg1, Emid1, Emilin2, Emilin3, Eml1, Eml2, Eml3, Eml4, Eml5, Emsy, Emx1, Emx2, Enah, Enc1, Endod1, Endog, Endou, Engase, Enkur, Eno1, Eno2, Eno4,
Enoph1, Enox1, Enox2, Enpep, Enpp2, Enpp4, Entpd1, Entpd5, Entpd6, Entpd8, Entr1, Entrep3, Eny2, Eogt, Eomes, Ep300, Ep400, Epas1, Epb41, Epb41l1, Epb41l2, Epb41l3, Epb41l4a, Epb41l4b, Epb41l5,
Epc1, Epc2, Epcam, Epg5, Epha2, Epha3, Epha4, Epha5, Epha6, Epha7, Ephb3, Ephb4, Ephb6, Ephx1, Ephx2, Ephx3, Ephx4, Epm2a, Epm2aip1, Epn1, Epn2, Epn3, Epo, Epop, Eprs1,
Eps15, Eps15l1, Eps8, Eps8l2, Epx, Eral1, Erap1, Eras, Erbb4, Erbin, Erc1, Erc2, Ercc2, Ercc3, Ercc4, Ercc5, Ercc6, Ercc6l2, Ercc8, Ereg, Erfe, Erg28, Ergic1, Ergic2, Ergic3,
Erh, Eri1, Eri2, Eri3, Erich1, Erich2, Erich3, Erich6, Erlec1, Erlin1, Erlin2, Ermp1, Ern1, Ern2, Ero1a, Ero1b, Erp27, Erp29, Erp44, Errfi1, Esam, Esco1, Esd, Esf1, Esp4,
Esr1, Esr2, Esrp1, Esrp2, Esrra, Esrrb, Esrrg, Esx1, Esyt1, Esyt2, Esyt3, Etaa1, Etf1, Etfa, Etfb, Etfbkmt, Etfdh, Etfrf1, Etl4, Etnk1, Ets1, Ets2, Etv1, Etv3, Etv4,
Etv5, Etv6, Eva1c, Evc2, Evi5, Evi5l, Evl, Ewsr1, Exd1, Exd2, Exo1, Exo5, Exoc2, Exoc3, Exoc4, Exoc5, Exoc6b, Exoc7, Exoc8, Exog, Exosc1, Exosc10, Exosc2, Exosc3, Exosc4,
Exosc5, Exosc7, Exosc8, Exosc9, Exph5, Ext1, Ext2, Extl1, Extl2, Extl3, Eya1, Eya3, Eya4, Ezh1, Ezh2, Ezhip, Ezr, F11r, F2r, F2rl1, F3, F7, F8, F8a, F930015N05Rik,
Fa2h, Faah, Faap100, Faap20, Faap24, Fabp12, Fabp3, Fabp5, Fabp7, Fabp9, Fads1, Fads2, Fads3, Faf1, Faf2, Fah, Fahd1, Faim, Fam107a, Fam107b, Fam110b, Fam110c, Fam114a1, Fam114a2, Fam117a,
Fam117b, Fam120a, Fam120b, Fam120c, Fam124a, Fam131a, Fam131b, Fam133b, Fam135a, Fam135b, Fam13b, Fam149a, Fam149b, Fam151b, Fam161a, Fam161b, Fam162a, Fam163b, Fam168a, Fam168b, Fam169a, Fam169b, Fam171a1, Fam171a2, Fam171b,
Fam174a, Fam174c, Fam178b, Fam184a, Fam184b, Fam185a, Fam186a, Fam193a, Fam193b, Fam199x, Fam204a, Fam20a, Fam20b, Fam20c, Fam216a, Fam217b, Fam219b, Fam220a, Fam221a, Fam221b, Fam222a, Fam222b, Fam227a, Fam227b, Fam228a,
Fam228b, Fam229a, Fam229b, Fam234a, Fam234b, Fam237b, Fam241a, Fam241b, Fam3a, Fam3c, Fam50a, Fam53a, Fam53b, Fam53c, Fam72a, Fam76a, Fam76b, Fam78b, Fam8a1, Fam90a1b, Fam91a1, Fam98a, Fam98b, Fam98c, Fan1,
Fanca, Fancc, Fancd2, Fance, Fancf, Fancg, Fanci, Fancl, Fancm, Fank1, Fap, Far1, Farp1, Farp2, Fars2, Farsa, Farsb, Fas, Fasl, Fastk, Fastkd1, Fastkd3, Fat1, Fau, Faxc,
Faxdc2, Fbh1, Fbl, Fblim1, Fbll1, Fbln5, Fbln7, Fbn1, Fbp1, Fbrsl1, Fbxl12, Fbxl13, Fbxl15, Fbxl17, Fbxl18, Fbxl19, Fbxl2, Fbxl20, Fbxl3, Fbxl4, Fbxl5, Fbxl6, Fbxl7, Fbxl8, Fbxl9,
Fbxo10, Fbxo11, Fbxo17, Fbxo21, Fbxo22, Fbxo24, Fbxo25, Fbxo28, Fbxo3, Fbxo30, Fbxo31, Fbxo32, Fbxo33, Fbxo34, Fbxo36, Fbxo38, Fbxo4, Fbxo40, Fbxo42, Fbxo43, Fbxo44, Fbxo45, Fbxo46, Fbxo48, Fbxo5,
Fbxo6, Fbxo7, Fbxo8, Fbxo9, Fbxw11, Fbxw15, Fbxw2, Fbxw27, Fbxw4, Fbxw5, Fbxw7, Fbxw9, Fcf1, Fcgbp, Fcgbpl1, Fcho1, Fcho2, Fchsd1, Fchsd2, Fcmr, Fcrl1, Fdft1, Fdps, Fdx1, Fdx2,
Fdxacb1, Fdxr, Fech, Fem1a, Fem1b, Fem1c, Fen1, Fer, Fer1l4, Fer1l6, Ferd3l, Fermt1, Fermt2, Ferry3, Fes, Fetub, Fez1, Fezf1, Fgd1, Fgd4, Fgd6, Fgf11, Fgf13, Fgf16, Fgf18,
Fgf2, Fgf20, Fgf5, Fgf8, Fgf9, Fgfbp1, Fgfbp3, Fgfr1, Fgfr1op2, Fgfr2, Fgfr3, Fgfr4, Fgfrl1, Fgl2, Fh1, Fhad1, Fhdc1, Fhip1b, Fhip2a, Fhip2b, Fhit, Fhl1, Fhl3, Fhl4, Fhod1,
Ficd, Fig4, Fign, Fignl1, Filip1, Filip1l, Fimp1, Fip1l1, Fis1, Fiz1, Fkbp14, Fkbp15, Fkbp1a, Fkbp1b, Fkbp3, Fkbp4, Fkbp5, Fkbp6, Fkbp7, Fkbp8, Fkbp9, Fkrp, Fktn, Flacc1, Flcn,
Flg2, Flii, Flna, Flnb, Flnc, Flot2, Flrt2, Flrt3, Flt1, Flvcr1, Flvcr2, Flywch1, Flywch2, Fmc1, Fmn1, Fmn2, Fmnl1, Fmnl2, Fmnl3, Fmo1, Fmo4, Fmo5, Fmo9, Fmr1, Fmr1nb,
Fn1, Fn3krp, Fnbp1, Fnbp1l, Fnbp4, Fndc3a, Fndc3b, Fndc3c1, Fndc4, Fndc5, Fnip1, Fnip2, Fnta, Fntb, Focad, Fos, Fosb, Fosl1, Fosl2, Foxa1, Foxa2, Foxa3, Foxb2, Foxc1, Foxd2,
Foxg1, Foxh1, Foxi3, Foxj2, Foxj3, Foxk1, Foxk2, Foxm1, Foxn2, Foxn3, Foxo1, Foxo3, Foxo4, Foxp1, Foxp2, Foxp3, Foxp4, Foxr1, Foxr2, Foxred1, Foxred2, Fpgs, Fpgt, Fpr-rs4, Fra10ac1,
Fras1, Frat2, Frem2, Frem3, Frg1, Frg2f1, Frk, Frmd4a, Frmd4b, Frmd5, Frmd6, Frmd8, Frmpd1, Frmpd4, Frrs1l, Frs2, Frs3, Fry, Fryl, Frzb, Fscn1, Fscn2, Fsd1, Fsd1l, Fsip2,
Fst, Fstl1, Fstl3, Fstl5, Fth1, Fthl17f, Ftl1, Ftl1-ps1, Fto, Ftsj1, Ftsj3, Fubp1, Fubp3, Fuca1, Fuca2, Fundc1, Fundc2, Fuom, Furin, Fus, Fut2, Fut2b, Fut8, Fuz, Fv1,
Fxn, Fxr1, Fxr2, Fxyd3, Fyb1, Fyb2, Fyco1, Fyn, Fyttd1, Fzd1, Fzd2, Fzd3, Fzd4, Fzd5, Fzd6, Fzd8, Fzd9, Fzr1, G2e3, G3bp1, G3bp2, G6pc3, G6pdx, Gab1, Gab2,
Gabarap, Gabarapl1, Gabarapl2, Gabbr1, Gabpa, Gabpb1, Gabpb2, Gabra1, Gabra2, Gabra3, Gabra4, Gabrb1, Gabrb2, Gabrb3, Gabrd, Gabre, Gabrg1, Gabrg2, Gabrg3, Gabrq, Gad1, Gad2, Gadd45a, Gadd45g, Gak,
Gal3st1, Galc, Gale, Galk2, Galns, Galnt1, Galnt10, Galnt11, Galnt12, Galnt14, Galnt18, Galnt2, Galnt3, Galnt4, Galnt6, Galnt7, Galnt9, Galntl6, Galp, Galr3, Galt, Gan, Ganc, Gap43, Gapdh,
Gapvd1, Gar1, Garem1, Garem2, Garin5a, Garnl3, Garre1, Gars1, Gart, Gas2, Gas2l1, Gas2l3, Gas6, Gas7, Gata2, Gata3, Gata3os, Gata3un, Gata4, Gata6, Gatad1, Gatad2a, Gatad2b, Gatb, Gatc,
Gatd1, Gatm, Gba1, Gba2, Gbe1, Gbf1, Gbx1, Gbx2, Gca, Gcat, Gcc1, Gcc2, Gcdh, Gcfc2, Gchfr, Gck, Gckr, Gclc, Gclm, Gcm1, Gcn1, Gcnt2, Gcnt4, Gcnt7, Gcsh,
Gda, Gdap1, Gdap1l1, Gdap2, Gde1, Gdf10, Gdf6, Gdf7, Gdf9, Gdi1, Gdi2, Gdnf, Gdpd1, Gdpd2, Gdpd4, Gdpgp1, Gem, Gemin2, Gemin4, Gemin5, Gemin6, Gemin7, Gemin8, Gen1, Get1,
Get3, Get4, Gfer, Gfm1, Gfm2, Gfod2, Gfpt1, Gfra1, Gfra2, Gfra3, Gfra4, Gga1, Gga3, Ggact, Ggct, Ggcx, Ggh, Ggnbp1, Ggnbp2, Ggps1, Ggt1, Ggt5, Ggt6, Ggt7, Ggta1,
Ghitm, Ghr, Ghrh, Ghrhr, Ghsr, Gid4, Gid8, Gigyf2, Gimap5, Gimap6, Gimap9, Gin1, Ginm1, Gins1, Gins2, Gins3, Gins4, Gipc1, Gipc2, Gipc3, Git1, Git2, Gja1, Gja3, Gja5,
Gjb1, Gjb6, Gjc1, Gjc3, Gjd2, Gk, Gk2, Gk5, Gkap1, Gla, Glb1, Glb1l, Glb1l2, Glcci1, Glce, Gldc, Gle1, Glg1, Gli1, Gli2, Gli3, Glipr1l2, Glis1, Glis2, Glis3,
Glmn, Glo1, Glod4, Glp1r, Glra1, Glra2, Glra3, Glra4, Glrb, Glrx2, Glrx3, Glrx5, Gls, Gls2, Glt28d2, Glt8d1, Gltp, Glud1, Glul, Glyr1, Gm10190, Gm10198, Gm10267, Gm10271, Gm10306,
Gm10308, Gm10382, Gm10384, Gm10401, Gm10549, Gm10563, Gm10577, Gm10604, Gm10642, Gm10643, Gm10644, Gm10699, Gm10715, Gm10717, Gm10718, Gm10719, Gm10720, Gm10721, Gm10722, Gm10762, Gm10775, Gm10778, Gm10801, Gm10840, Gm10941,
Gm10961, Gm10999, Gm11096, Gm1110, Gm11149, Gm11168, Gm11627, Gm12728, Gm13199, Gm13275, Gm13278, Gm13539, Gm14137, Gm14190, Gm14393, Gm14401, Gm14403, Gm14569, Gm15217, Gm15557, Gm16181, Gm17087, Gm17324, Gm17349, Gm17402,
Gm17428, Gm17535, Gm17604, Gm17606, Gm17720, Gm17728, Gm19426, Gm20390, Gm2042, Gm20422, Gm20431, Gm20441, Gm20449, Gm20503, Gm20517, Gm20518, Gm20521, Gm20604, Gm20695, Gm20696, Gm20708, Gm20715, Gm20721, Gm21738, Gm2174,
Gm21836, Gm21863, Gm21886, Gm21972, Gm21974, Gm21981, Gm21985, Gm21992, Gm26566, Gm26596, Gm26620, Gm26938, Gm27029, Gm28036, Gm28042, Gm28047, Gm28051, Gm28372, Gm28557, Gm28778, Gm29394, Gm29427, Gm29609, Gm29666, Gm2a,
Gm3115, Gm3468, Gm3625, Gm37240, Gm3727, Gm37389, Gm37988, Gm38303, Gm42420, Gm42669, Gm42688, Gm42791, Gm42878, Gm42957, Gm43517, Gm43552, Gm43720, Gm43738, Gm44503, Gm4707, Gm4779, Gm4787, Gm49342, Gm4952, Gm5084,
Gm5089, Gm5113, Gm5134, Gm527, Gm5447, Gm5464, Gm5468, Gm5475, Gm5617, Gm6133, Gm6401, Gm6658, Gm6871, Gm6899, Gm7008, Gm773, Gm8113, Gm8206, Gm8369, Gm973, Gm9758, Gm9776, Gm9903, Gm9922, Gm9925,
Gm9945, Gm9958, Gm9961, Gm9978, Gmcl1, Gmds, Gmeb1, Gmfb, Gmfg, Gmip, Gml, Gml2, Gmnn, Gmppa, Gmpr, Gmpr2, Gmps, Gna11, Gna12, Gna13, Gna14, Gna15, Gnai1, Gnai2, Gnai3,
Gnal, Gnao1, Gnaq, Gnas, Gnat1, Gnaz, Gnb1, Gnb1l, Gnb2, Gnb4, Gne, Gng10, Gng12, Gng13, Gng2, Gng3, Gng4, Gng5, Gnl1, Gnl2, Gnl3, Gnl3l, Gnmt, Gnpat, Gnpda1,
Gnpda2, Gnpnat1, Gnptab, Gns, Golga1, Golga2, Golga3, Golga4, Golga5, Golga7, Golga7b, Golgb1, Golm1, Golm2, Golph3l, Golt1b, Gon7, Gopc, Gorab, Gorasp2, Gosr1, Gosr2, Got1, Got2, Gp2,
Gpalpp1, Gpam, Gpank1, Gpat2, Gpat3, Gpatch1, Gpatch11, Gpatch2, Gpatch2l, Gpatch3, Gpatch4, Gpatch8, Gpbar1, Gpbp1, Gpbp1l1, Gpc1, Gpc2, Gpcpd1, Gpd1l, Gpd2, Gpha2, Gphn, Gphr, Gpi1, Gpkow,
Gpld1, Gpn1, Gpn2, Gpn3, Gpnmb, Gpr101, Gpr107, Gpr108, Gpr119, Gpr12, Gpr137, Gpr137c, Gpr149, Gpr15, Gpr155, Gpr156, Gpr15lg, Gpr160, Gpr161, Gpr165, Gpr173, Gpr176, Gpr180, Gpr19, Gpr27,
Gpr35, Gpr37, Gpr4, Gpr45, Gpr50, Gpr62, Gpr63, Gpr68, Gpr83, Gpr85, Gpr87, Gpr88, Gprasp1, Gprasp2, Gprasp3, Gprc5a, Gprc5c, Gprin1, Gprin2, Gprin3, Gps1, Gps2, Gpsm1, Gpsm2, Gpx1,
Gpx4, Gpx5, Gpx7, Gramd1a, Gramd1b, Gramd1c, Gramd2a, Gramd2b, Grb10, Grb14, Grb2, Grcc10, Greb1, Greb1l, Grem2, Grhl1, Grhl2, Gria2, Grid2, Grid2ip, Grik2, Grik4, Grik5, Grin2c, Grin2d,
Grip1, Grip2, Gripap1, Grk2, Grk3, Grk4, Grk5, Grm1, Grm4, Grm8, Grpel1, Grpel2, Grsf1, Grtp1, Gsap, Gsdme, Gsg1, Gsk3a, Gsk3b, Gskip, Gsn, Gspt1, Gspt2, Gsr, Gss,
Gsta3, Gsta4, Gstcd, Gstk1, Gstm1, Gstm3, Gstm5, Gsto1, Gsto2, Gstt1, Gstt3, Gstz1, Gsx1, Gtf2a1, Gtf2a2, Gtf2b, Gtf2e1, Gtf2e2, Gtf2f1, Gtf2f2, Gtf2h1, Gtf2h2, Gtf2h4, Gtf2h5, Gtf2i,
Gtf2ird1, Gtf2ird2, Gtf3a, Gtf3c1, Gtf3c2, Gtf3c3, Gtf3c4, Gtf3c5, Gtf3c6, Gtpbp10, Gtpbp2, Gtpbp3, Gtpbp4, Gtpbp6, Gtpbp8, Gtsf1, Guca1b, Gucd1, Gucy1a1, Gucy1b1, Guf1, Guk1, Gulp1, Gusb, Gxylt1,
Gyg1, Gykl1, Gypa, Gypc, Gys1, Gys2, Gzf1, H13, H1f0, H1f1, H1f10, H1f2, H1f3, H1f6, H2-M10.1, H2-M2, H2-M5, H2ac1, H2ac11, H2ac12, H2ac13, H2ac15, H2ac18, H2ac22, H2ac23,
H2ac25, H2ac4, H2ac6, H2ac7, H2ac8, H2aj, H2ax, H2az1, H2az2, H2bc1, H2bc12, H2bc14, H2bc18, H2bc22, H2bc27, H2bc3, H2bc4, H2bc7, H2bc9, H2bw2, H3-3a, H3c1, H3c2, H4c1, H60b,
H6pd, Habp4, Hacd1, Hacd2, Hacd3, Hace1, Hacl1, Hadha, Hadhb, Hagh, Hamp2, Hand1, Hap1, Hapln1, Hapln2, Harbi1, Hars1, Hars2, Has1, Has2, Has3, Haspin, Hat1, Haus1, Haus2,
Haus3, Haus4, Haus5, Haus6, Haus7, Haus8, Havcr1, Hax1, Hbegf, Hbp1, Hbs1l, Hc, Hccs, Hcfc1, Hcfc2, Hcn1, Hcn3, Hcrtr2, Hdac1, Hdac10, Hdac4, Hdac6, Hdac8, Hdc, Hddc2,
Hddc3, Hdgf, Hdgfl1, Hdgfl2, Hdgfl3, Hdhd2, Hdhd3, Hdhd5, Hdlbp, Hdx, Heatr1, Heatr3, Heatr5a, Heatr5b, Heatr6, Hebp2, Heca, Hectd1, Hectd2, Hectd3, Hecw1, Hecw2, Heg1, Helb, Hells,
Helq, Helz, Hemk2, Henmt1, Hepacam2, Heph, Herc1, Herc2, Herc3, Herc4, Herpud1, Herpud2, Hes1, Hes5, Hes6, Hes7, Hexa, Hexim1, Hexim2, Hey2, Heyl, Hfm1, Hgf, Hgh1, Hgsnat,
Hhex, Hhip, Hhipl2, Hibadh, Hibch, Hic1, Hic2, Hif1a, Higd1a, Hikeshi, Hinfp, Hint1, Hint2, Hint3, Hip1, Hip1r, Hipk1, Hipk2, Hipk3, Hipk4, Hira, Hirip3, Hist1h2ap, Hivep1, Hivep2,
Hivep3, Hjurp, Hk1, Hk2, Hkdc1, Hlcs, Hlf, Hltf, Hlx, Hmbox1, Hmbs, Hmces, Hmcn2, Hmg20a, Hmgb1, Hmgb2, Hmgb3, Hmgcl, Hmgcll1, Hmgcr, Hmgcs1, Hmgn1, Hmgn2, Hmgn3, Hmgn5,
Hmgxb3, Hmgxb4, Hmmr, Hmox1, Hmox2, Hmx1, Hmx2, Hmx3, Hnf1b, Hnmt, Hnrnpa0, Hnrnpa2b1, Hnrnpa3, Hnrnpab, Hnrnpc, Hnrnpd, Hnrnpdl, Hnrnpf, Hnrnph1, Hnrnph2, Hnrnph3, Hnrnpk, Hnrnpl, Hnrnpll, Hnrnpm,
Hnrnpr, Hnrnpu, Hnrnpul1, Hnrnpul2, Hoatz, Homer1, Homer3, Homez, Hook1, Hook2, Hook3, Hopx, Hormad1, Hormad2, Hoxa10, Hoxa2, Hoxa3, Hoxa4, Hoxa7, Hoxc8, Hoxd13, Hoxd3, Hoxd8, Hp, Hp1bp3,
Hpca, Hpcal4, Hpf1, Hpgd, Hpgds, Hpn, Hprt1, Hps1, Hps3, Hps4, Hps5, Hps6, Hpx, Hras, Hrob, Hs2st1, Hs3st1, Hs3st3b1, Hs3st6, Hs6st1, Hs6st2, Hs6st3, Hsbp1, Hscb, Hsd17b1,
Hsd17b10, Hsd17b12, Hsd17b13, Hsd17b14, Hsd17b3, Hsd17b4, Hsd17b7, Hsd17b8, Hsd3b1, Hsd3b7, Hsdl1, Hsdl2, Hsf1, Hsf2, Hsf2bp, Hsf3, Hsf4, Hsf5, Hsp90aa1, Hsp90ab1, Hsp90b1, Hspa13, Hspa14, Hspa2, Hspa4,
Hspa4l, Hspa5, Hspa8, Hspa9, Hspb1, Hspb6, Hspb7, Hspbap1, Hspbp1, Hspd1, Hspe1, Hsph1, Htatsf1, Htr1b, Htr1f, Htr2a, Htr2c, Htr3a, Htr5a, Htr5b, Htra1, Htra2, Htra3, Hunk, Hus1,
Hus1b, Huwe1, Hvcn1, Hyal1, Hyal2, Hyal5, Hycc1, Hycc2, Hyi, Hykk, Hyls1, Hyou1, Hypk, I0C0044D17Rik, Iah1, Iars1, Iba57, Ibtk, Ica1, Ica1l, Icam1, Ice1, Ice2, Icmt, Id1,
Id2, Id3, Id4, Idh1, Idh2, Idh3a, Idh3b, Idh3g, Idi1, Idnk, Ido1, Ids, Idua, Ier2, Ier3ip1, Ier5, Iffo1, Iffo2, Ifi30, Ifi44l, Ifih1, Ifit1, Ifit1bl1, Ifit1bl2, Ifit2,
Ifna12, Ifna13, Ifna16, Ifna6, Ifnar1, Ifnar2, Ifne, Ifngr1, Ifngr2, Ifrd1, Ifrd2, Ift122, Ift140, Ift172, Ift20, Ift22, Ift25, Ift27, Ift38, Ift46, Ift52, Ift54, Ift57, Ift70a1, Ift70b,
Ift74, Ift80, Ift81, Ift88, Iftap, Igbp1, Igbp1b, Igf1, Igf1r, Igf2, Igf2bp1, Igf2bp2, Igf2bp3, Igf2r, Igfbp4, Igfbpl1, Igfn1, Ighg2b, Ighmbp2, Ighv1-11, Ighv5-16, Igkv1-131, Igkv1-132, Igkv1-133, Igkv15-103,
Igkv18-36, Igkv8-21, Igkv8-30, Igsf1, Igsf10, Igsf11, Igsf3, Igsf8, Igsf9, Igsf9b, Ik, Ikbip, Ikbkb, Ikbkg, Ikzf2, Ikzf3, Ikzf4, Ikzf5, Il10rb, Il11ra1, Il12a, Il13ra1, Il17ra, Il17rb, Il17rd,
Il19, Il1rap, Il1rapl1, Il1rl2, Il1rn, Il2, Il20rb, Il23r, Il24, Il33, Il34, Il3ra, Il4, Il4i1, Il5, Il6ra, Il6st, Il7, Ildr1, Ildr2, Ilf2, Ilf3, Ilk, Ilkap, Ilrun,
Immp1l, Immp2l, Immt, Imp3, Imp4, Impa1, Impa2, Impdh1, Inafm1, Inava, Inca1, Incenp, Inf2, Ing1, Ing2, Ing3, Ing4, Ing5, Inhba, Inhca, Inip, Inka2, Ino80, Ino80b, Ino80c,
Ino80d, Ino80e, Inpp1, Inpp4a, Inpp4b, Inpp5a, Inpp5b, Inpp5f, Inpp5k, Inppl1, Insc, Insig1, Insig2, Insm1, Insm2, Insrr, Ints1, Ints10, Ints11, Ints12, Ints13, Ints14, Ints2, Ints3, Ints4,
Ints5, Ints6, Ints6l, Ints7, Ints8, Ints9, Intu, Invs, Ip6k1, Ip6k2, Ipcef1, Ipmk, Ipo11, Ipo13, Ipo4, Ipo5, Ipo7, Ipo8, Ipo9, Ipp, Ippk, Iqank1, Iqce, Iqcg, Iqch,
Iqck, Iqgap1, Iqgap2, Iqgap3, Iqsec3, Irak1, Irak1bp1, Irak2, Irak3, Irak4, Ireb2, Irf2bp1, Irf2bpl, Irf3, Irf4, Irf5, Irf6, Irf7, Irf8, Irf9, Irgm1, Irgm2, Irs2, Irs4, Irx2,
Irx5, Isca1, Isca2, Iscu, Isg15, Isg20, Isg20l2, Isl1, Isl2, Islr2, Ism1, Ism2, Isoc1, Isoc2b, Ist1, Isy1, Itch, Itfg1, Itfg2, Itga2b, Itga6, Itga8, Itga9, Itgad, Itgae,
Itgav, Itgb1, Itgb3, Itgb3bp, Itgb4, Itgb6, Itgbl1, Itih5, Itln1, Itm2a, Itm2b, Itpa, Itpk1, Itpkc, Itpr1, Itpr2, Itprid2, Itprip, Itpripl1, Itsn1, Itsn2, Ivd, Ivns1abp, Iws1, Izumo1,
Jade1, Jade3, Jag1, Jak1, Jak2, Jakmip1, Jakmip2, Jakmip3, Jam2, Jam3, Jarid2, Jazf1, Jcad, Jdp2, Jhy, Jkamp, Jmjd1c, Jmjd4, Jmjd6, Jmjd7, Jmy, Josd1, Josd2, Jph1, Jph3,
Jpt1, Jpt2, Jrkl, Jsrp1, Jtb, Jun, Jup, Kalrn, Kank1, Kank2, Kansl1, Kansl1l, Kansl2, Kansl3, Kantr, Kars1, Kash5, Kat14, Kat2b, Kat6a, Kat6b, Kat7, Kat8, Katna1, Katnal1,
Katnal2, Katnb1, Katnip, Kazald1, Kbtbd12, Kbtbd2, Kbtbd3, Kbtbd4, Kbtbd6, Kbtbd7, Kbtbd8, Kcmf1, Kcna10, Kcna2, Kcna3, Kcnab1, Kcnab2, Kcnb2, Kcnc2, Kcnc4, Kcnd1, Kcnd2, Kcnd3, Kcng3, Kcnh2,
Kcnh7, Kcnh8, Kcnip2, Kcnip4, Kcnj1, Kcnj10, Kcnj15, Kcnj16, Kcnj2, Kcnj3, Kcnj4, Kcnj8, Kcnk12, Kcnk2, Kcnk5, Kcnma1, Kcnmb4, Kcnn2, Kcnq1, Kcnq4, Kcnq5, Kcns1, Kcns3, Kcnt1, Kcnt2,
Kcnu1, Kcp, Kctd10, Kctd12, Kctd13, Kctd14, Kctd15, Kctd16, Kctd17, Kctd18, Kctd19, Kctd2, Kctd20, Kctd21, Kctd3, Kctd6, Kctd7, Kctd9, Kdelr1, Kdelr2, Kdelr3, Kdf1, Kdg4, Kdm1a, Kdm1b,
Kdm2b, Kdm3a, Kdm3b, Kdm4a, Kdm4b, Kdm4c, Kdm4d, Kdm5a, Kdm5b, Kdm5c, Kdm5d, Kdm6a, Kdm7a, Kdm8, Kdsr, Keap1, Khdc1c, Khdc4, Khdrbs1, Khdrbs2, Khdrbs3, Khk, Khsrp, Kiaa0100, Kiaa0895,
Kiaa1522, Kidins220, Kif11, Kif14, Kif15, Kif16b, Kif17, Kif18a, Kif18b, Kif19b, Kif1b, Kif1c, Kif20a, Kif20b, Kif21a, Kif21b, Kif22, Kif23, Kif24, Kif26a, Kif26b, Kif2a, Kif2b, Kif2c, Kif3a,
Kif3b, Kif3c, Kif4, Kif5a, Kif5b, Kif5c, Kif6, Kif7, Kif9, Kifap3, Kifbp, Kifc1, Kifc2, Kifc5b, Kin, Kirrel1, Kirrel3, Kit, Kitl, Kiz, Klc1, Klc2, Klc3, Klc4, Klf10,
Klf11, Klf13, Klf3, Klf4, Klf5, Klf7, Klf8, Klf9, Klhdc1, Klhdc10, Klhdc2, Klhdc4, Klhdc8b, Klhdc9, Klhl1, Klhl10, Klhl11, Klhl12, Klhl13, Klhl14, Klhl15, Klhl17, Klhl18, Klhl2, Klhl20,
Klhl22, Klhl24, Klhl25, Klhl28, Klhl29, Klhl32, Klhl34, Klhl35, Klhl36, Klhl38, Klhl4, Klhl41, Klhl42, Klhl5, Klhl6, Klhl7, Klhl8, Klhl9, Klk1b22, Klk1b26, Klk4, Klk5, Klrd1, Klrg2, Kmt2a,
Kmt2b, Kmt2d, Kmt2e, Kmt5a, Kmt5b, Kmt5c, Knl1, Knop1, Knstrn, Kntc1, Kpna1, Kpna2, Kpna3, Kpna4, Kpna6, Kpna7, Kpnb1, Kptn, Krabd3, Kras, Krcc1, Kremen1, Kri1, Krit1, Krr1,
Krt12, Krt2, Krt32, Krt34, Krt74, Krtap10-4, Krtap14, Krtap17-1, Krtap22-2, Krtap24-1, Krtap26-1, Krtap3-2, Krtap4-26, Krtcap2, Krtcap3, Ksr2, Kti12, Ktn1, Kxd1, Ky, Kyat1, Kyat3, L1td1, L2hgdh, L3hypdh,
L3mbtl1, L3mbtl2, L3mbtl3, Lacc1, Lactb, Lactb2, Lama3, Lamc1, Lamc2, Lamp1, Lamp2, Lamtor1, Lamtor2, Lamtor3, Lamtor4, Lamtor5, Lancl1, Lancl2, Lancl3, Lao1, Lap3, Laptm4a, Laptm4b, Laptm5, Large1,
Large2, Larp1, Larp1b, Larp4, Larp4b, Larp7, Lars1, Lars2, Las1l, Lasp1, Lats1, Lats2, Layn, Lbh, Lbhd1, Lbr, Lbx1, Lbx2, Lca5, Lck, Lclat1, Lcmt1, Lcmt2, Lcn10, Lcn6,
Lcn8, Lcor, Lcorl, Lcp1, Ldaf1, Ldah, Ldb1, Ldb2, Ldha, Ldhal6b, Ldhb, Ldlr, Ldlrad2, Ldlrad3, Ldlrad4, Ldlrap1, Lef1, Lefty1, Lekr1, Lemd2, Lemd3, Leng1, Leng8, Leng9, Leo1,
Lep, Lepr, Leprot, Leprotl1, Letm1, Letm2, Letmd1, Lfng, Lgals8, Lgals9, Lgalsl, Lgi1, Lgi3, Lgr4, Lgr5, Lhb, Lhfpl1, Lhfpl2, Lhfpl4, Lhfpl5, Lhfpl6, Lhx2, Lhx4, Lhx6, Lhx8,
Lhx9, Lias, Lifr, Lig1, Lig3, Lig4, Lima1, Limch1, Limd1, Limd2, Lime1, Limk1, Limk2, Lims1, Lims2, Lin28a, Lin28b, Lin52, Lin54, Lin7a, Lin7c, Lin9, Lingo1, Lins1, Lipa,
Lipe, Lipg, Lipn, Lipo3, Lipt1, Litaf, Lix1, Lix1l, Llgl1, Llph, Lman1, Lman2l, Lmbr1, Lmbr1l, Lmbrd1, Lmbrd2, Lmf1, Lmf2, Lmln, Lmna, Lmnb1, Lmntd1, Lmntd2, Lmo2, Lmo3,
Lmo4, Lmo7, Lmod2, Lmod3, Lmtk2, Lmtk3, Lmx1a, Lnpep, Lnpk, Lnx1, Lnx2, Lonp1, Lonp2, Lonrf1, Lonrf2, Lonrf3, Loxhd1, Loxl3, Loxl4, Lpar2, Lpar3, Lpar4, Lpcat1, Lpcat2, Lpcat3,
Lpcat4, Lpgat1, Lpin2, Lpin3, Lpl, Lpo, Lpp, Lrat, Lratd1, Lratd2, Lrba, Lrch1, Lrch2, Lrch4, Lrcol1, Lrfn4, Lrif1, Lrig1, Lrig2, Lrig3, Lrit3, Lrp1, Lrp10, Lrp11, Lrp12,
Lrp1b, Lrp2bp, Lrp5, Lrp6, Lrp8, Lrpap1, Lrpprc, Lrr1, Lrrc1, Lrrc10, Lrrc14, Lrrc15, Lrrc2, Lrrc24, Lrrc27, Lrrc28, Lrrc30, Lrrc34, Lrrc36, Lrrc4, Lrrc40, Lrrc41, Lrrc42, Lrrc45, Lrrc49,
Lrrc4c, Lrrc51, Lrrc56, Lrrc57, Lrrc58, Lrrc59, Lrrc61, Lrrc63, Lrrc66, Lrrc7, Lrrc73, Lrrc74b, Lrrc75a, Lrrc78, Lrrc8a, Lrrc8c, Lrrc8d, Lrrc9, Lrrcc1, Lrrd1, Lrrfip1, Lrrfip2, Lrriq1, Lrriq3, Lrriq4,
Lrrk1, Lrrk2, Lrrn3, Lrrn4cl, Lrrtm1, Lrrtm2, Lrrtm4, Lrsam1, Lrwd1, Lsamp, Lsg1, Lsm1, Lsm11, Lsm12, Lsm14a, Lsm14b, Lsm2, Lsm3, Lsm5, Lsm6, Lsm7, Lsm8, Lss, Lta4h, Ltb,
Ltbp1, Ltbp2, Ltbp4, Ltbr, Ltk, Ltn1, LTO1, Ltv1, Luc7l, Luc7l2, Luc7l3, Lurap1, Lurap1l, Luzp1, Lvrn, Lxn, Ly6e, Ly6k, Ly75, Lyar, Lynx1, Lypd1, Lypd10, Lypd4, Lypla1,
Lypla2, Lyplal1, Lyrm1, Lyrm2, Lyrm4, Lyset, Lysmd1, Lysmd2, Lysmd3, Lysmd4, Lyst, Lyz1, Lyzl4, Lzic, Lztfl1, Lzts1, Lzts3, M1ap, M6pr, Mab21l1, Mab21l3, Macf1, Macir, Maco1, Macrod2,
Mad1l1, Mad2l1, Mad2l2, Madd, Maea, Mael, Maf, Mafb, Maff, Mafg, Mafk, Mag, Magea10, Magea13, Magea14, Magea9, Mageb16, Mageb18, Mageb3, Mageb4, Maged1, Maged2, Magi1, Magi2, Magi3,
Magoh, Magohb, Magt1, Maip1, Majin, Mak16, Mal, Mal2, Mall, Malsu1, Malt1, Mamdc4, Maml1, Mamstr, Man1a, Man1a2, Man1b1, Man1c1, Man2a1, Man2a2, Man2b2, Man2c1, Manba, Manbal, Manea,
Maneal, Mansc1, Mansc4, Maoa, Map10, Map1a, Map1b, Map1lc3a, Map1lc3b, Map2, Map2k1, Map2k2, Map2k3, Map2k4, Map2k5, Map2k7, Map3k1, Map3k10, Map3k11, Map3k12, Map3k14, Map3k15, Map3k2, Map3k20, Map3k3,
Map3k4, Map3k5, Map3k6, Map3k7, Map3k8, Map3k9, Map4, Map4k1, Map4k2, Map4k3, Map4k4, Map4k5, Map6d1, Map7, Map7d1, Map7d2, Map7d3, Map9, Mapda, Mapk1, Mapk14, Mapk1ip1, Mapk1ip1l, Mapk3, Mapk4,
Mapk6, Mapk7, Mapk8, Mapk8ip1, Mapk8ip2, Mapk8ip3, Mapk9, Mapkap1, Mapkapk2, Mapkapk3, Mapkapk5, Mapkbp1, Mapre1, Mapre2, Mapre3, Mapt, Marchf10, Marchf11, Marchf2, Marchf3, Marchf4, Marchf5, Marchf6, Marchf7, Marchf8,
Marcks, Marcksl1, Marf1, Mark1, Mark2, Mark3, Mark4, Mars1, Mars2, Marveld2, Marveld3, Mas1, Maskbp3, Mast2, Mast4, Mastl, Mat2a, Mat2b, Matcap1, Matn2, Matn3, Matr3, Mau2, Mavs, Max,
Mb21d2, Mbd2, Mbd3, Mbd4, Mbd5, Mbd6, Mbip, Mblac1, Mblac2, Mbnl1, Mbnl2, Mbnl3, Mboat1, Mboat2, Mboat7, Mbp, Mbtd1, Mbtps1, Mbtps2, Mc3r, Mc4r, Mcam, Mcat, Mcc, Mccc1,
Mccc2, Mcee, Mcf2l, Mcfd2, Mcidas, Mcl1, Mcm10, Mcm2, Mcm3, Mcm3ap, Mcm4, Mcm6, Mcm7, Mcm8, Mcmbp, Mcmdc2, Mcoln1, Mcoln3, Mcph1, Mcrs1, Mctp1, Mctp2, Mcts1, Mcts2, Mcu,
Mcub, Mcur1, Mdc1, Mdfic, Mdga2, Mdh1, Mdh1b, Mdh2, Mdk, Mdm2, Mdm4, Mdn1, Me1, Me2, Meaf6, Mecom, Mecp2, Mecr, Med1, Med11, Med12, Med12l, Med13, Med13l, Med14,
Med15, Med16, Med17, Med19, Med20, Med21, Med22, Med25, Med26, Med27, Med28, Med29, Med30, Med31, Med4, Med6, Med7, Med8, Med9, Mef2a, Mef2d, Megf10, Megf11, Megf6, Megf8,
Megf9, Mei1, Meig1, Meiob, Meioc, Meiosin, Meis1, Meis2, Meis3, Melk, Memo1, Men1, Meox2, Mep1a, Mepce, Mesd, Mest, Met, Metap1, Metap1d, Metap2, Mettl1, Mettl13, Mettl14, Mettl15,
Mettl16, Mettl17, Mettl18, Mettl2, Mettl21a, Mettl21c, Mettl21e, Mettl22, Mettl23, Mettl25, Mettl25b, Mettl26, Mettl27, Mettl28, Mettl3, Mettl4, Mettl5, Mettl6, Mettl8, Mettl9, Mex3a, Mex3b, Mex3c, Mfap1a, Mfap1b,
Mfap3, Mfap3l, Mfap5, Mff, Mfge8, Mfn1, Mfn2, Mfsd1, Mfsd11, Mfsd12, Mfsd2a, Mfsd2b, Mfsd6, Mga, Mgam, Mgarp, Mgat1, Mgat2, Mgat3, Mgat4a, Mgat4b, Mgat4c, Mgat4d, Mgat5, Mgat5b,
Mgme1, Mgmt, Mgp, Mgrn1, Mgst2, Mgst3, Mia2, Mia3, Mib1, Mib2, Mical1, Mical2, Mical3, Micos10, Micu1, Micu2, Micu3, Mid1, Mid1ip1, Mid2, Mideas, Midn, Mief1, Mief2, Mier1,
Mier2, Mier3, Mif, Mif4gd, Miga1, Miga2, Miip, Mims1, Mims2, Mindy1, Mindy2, Mindy3, Mindy4, Mindy4b-ps, Mink1, Minpp1, Mios, Miox, Mipep, Mipol1, Mis12, Mis18a, Mis18bp1, Misp3, Mitd1,
Mitf, Mix23, Mki67, Mkks, Mkln1, Mknk1, Mkrn1, Mkrn2, Mkx, Mlec, Mlf1, Mlf2, Mlh1, Mlip, Mlkl, Mllt1, Mllt10, Mllt11, Mllt3, Mllt6, Mlst8, Mlxip, Mlycd, Mmaa, Mmab,
Mmachc, Mmadhc, Mmd, Mmgt1, Mmgt2, Mmp11, Mmp14, Mmp17, Mmp20, Mmp23, Mmp24, Mmp28, Mms19, Mms22l, Mmut, Mnat1, Mnd1, Mnmip1, Mns1, Mnt, Moap1, Mob1a, Mob1b, Mob3b, Mob3c
